Set: PRKCB
Organism: Homo sapiens
Source: Harmonizome dataset Hub Proteins Protein-Protein Interactions
Set type: hub protein
Association: protein-hub protein associations from aggregated protein-protein interaction data
Measurement: association by data aggregation
protein kinase C, beta. Protein kinase C (PKC) is a family of serine- and threonine-specific protein kinases that can be activated by calcium and second messenger diacylglycerol. PKC family members phosphorylate a wide variety of protein targets and are known to be involved in diverse cellular signaling pathways. PKC family members also serve as major receptors for phorbol esters, a class of tumor promoters. Each member of the PKC family has a specific expression profile and is believed to play a distinct role in cells. The protein encoded by this gene is one of the PKC family members. This protein kinase has been reported to be involved in many different cellular functions, such as B cell activation, apoptosis induction, endothelial cell proliferation, and intestinal sugar absorption. Studies in mice also suggest that this kinase may also regulate neuronal functions and correlate fear-induced conflict behavior after stress. Alternatively spliced transcript variants encoding distinct isoforms have been reported. [provided by RefSeq, Jul 2008] (NCBI Entrez Gene Database, 5579)
Link: http://www.ncbi.nlm.nih.gov/gene/5579

Genes (335):
AAK1, ABCA1, ACTA1, ACTA2, ACTB, ACTC1, ACTG1, ACTG2, ACTN1, ADD1, ADD2, ADD3, AFAP1, AHNAK, AICDA, AKT1, ALG2, AMN, ANAPC1, ANK2, ANXA1, ANXA2, ANXA7, AP2A1, APC,
AQP2, ARAF, ARHGAP35, ATF2, ATXN7, BCKDHA, BCLAF1, BDKRB2, BEGAIN, BMPR2, BRAF, BSN, BTK, C5AR1, CACNB2, CAMK2A, CAMK2D, CARD11, CASP6, CASR, CCAR2, CCNL1, CD3G, CD5, CDC27,
CDH17, CDK1, CDK13, CDK2, CDKN2B, CEBPB, CFLAR, CFTR, CHAT, CHRM2, CHUK, CISH, CLSPN, CNN1, CREB1, CRYAA, CRYBA1, CRYBA2, CSF2RB, CTNNB1, CTNND1, CTNND2, CYP2C18, CYTH2, DAB2,
DCX, DES, DLGAP1, DLGAP2, DLGAP4, DMXL2, DNAJC13, DRD1, DVL2, EDAR, EEF1A1, EEF2K, EGFR, EIF2AK2, EIF4E, EIF6, EMSY, EPB41, EPB41L3, EPS15L1, ERBB2, F11R, F2R, FGA, FLNA,
FLNB, FNBP1, FUS, GABRB2, GABRG2, GAP43, GCNT1, GFAP, GFPT1, GHRL, GJA1, GJB1, GNA12, GNA13, GPHN, GRAP2, GRIA2, GRIK2, GRIN1, GRIN2B, GRIN2D, GRK1, GRK2, GRK5, GRK6,
GRM5, GSK3A, GSK3B, GYS1, H1-3, H2BC14, HABP4, HMGA1, HMGB2, HNRNPUL1, HRAS, HSP90AB1, HSPA4, HSPB1, IFI16, IFNAR2, IGSF5, IKBKB, IKBKG, IL2RA, ILF3, INCENP, IRF3, IRS1, ITGA2B,
ITGB1, ITGB2, ITGB3, ITGB4, ITGB5, ITGB6, ITGB7, ITGB8, ITPKA, JAM2, JAM3, KCNC4, KCNMA1, KCTD12, KIF22, KIR3DL1, KIR3DS1, KIT, KLF16, KRAS, LBR, LDB3, LDHA, LGALS3, LIMK1,
LIMK2, LMNA, LMNB1, LST1, LTA4H, LYN, MAD2L1, MAP1B, MAP2K5, MAP3K8, MAP4, MAPK14, MAPK6, MAPK9, MAPT, MARCKS, MARCKSL1, MBP, MKI67, MPZ, MRAS, MS4A1, MSN, MYO3A, NCAM1,
NCF1, NCOA6, NFATC3, NFKB2, NOLC1, NOX5, NPR1, NPR2, NR4A1, NRAS, NRGN, NUMB, OCLN, OPRM1, ORAI1, OSBPL9, OTUD7B, P2RY4, PA2G4, PAK2, PAPOLB, PCYT1A, PCYT1B, PDE3B, PDE4B,
PDLIM5, PDLIM7, PDPK1, PEA15, PEBP1, PFKFB2, PHKA1, PIGR, PKP4, PLCG1, PLCG2, PLEC, PPARA, PPP1CC, PPP1R14A, PPP1R14B, PPP1R1B, PPP1R9B, PPP2CA, PPP2CB, PPP2R1A, PPP2R1B, PRKCA, PRKCB, PRKD2,
PRKDC, PSMA3, PTGER4, PTH2R, PTHLH, PTK2, PTPN11, PTPN12, RACK1, RAF1, RANGAP1, RASGRP3, RB1, RBCK1, RBL2, RGS10, RGS2, RHO, RHOA, RIPK1, RIPK4, RPL10, RPS6KB2, RRAD, RRAS,
RRAS2, SAFB, SASH3, SCN2A, SCN4A, SDC2, SF3B2, SI, SNRNP70, SP4, SPAG9, SPHK1, SPHK2, SPTAN1, SPTBN1, SRRM1, SRRM2, STAT3, STK4, STMN1, STMN2, STXBP1, SYK, SYT6, TBC1D4,
TERT, TIAM1, TJP1, TMPO, TNFRSF1A, TNNI3, TNNT2, TNPO3, TOP2A, TP53, TP73, TRIM41, TRPV6, TRRAP, TSEN2, TXLNB, TYR, UBC, UBE4B, UIMC1, VASP, VIM, VPS72, VRK1, VTN,
WIPF1, WNK1, XRCC4, YWHAB, YWHAG, YWHAZ, ZC3HC1, ZMYM2, ZMYND8, ZNF638
